Organism: Mus musculus
Source: miEAA, GO Annotations indirect mature

microRNAs (58):
mmu-miR-3470a, mmu-miR-3473c, mmu-miR-883b-3p, mmu-miR-1195, mmu-miR-1896, mmu-miR-17-5p, mmu-miR-5125, mmu-miR-129-2-3p, mmu-miR-3064-5p, mmu-miR-331-3p, mmu-miR-339-5p, mmu-miR-3082-5p, mmu-miR-29a-3p, mmu-miR-665-3p, mmu-miR-3470b, mmu-miR-759, mmu-miR-3089-5p, mmu-miR-149-5p, mmu-miR-883a-3p, mmu-miR-23b-3p, mmu-miR-883b-5p, mmu-miR-5135, mmu-miR-10b-5p, mmu-miR-3072-3p, mmu-miR-340-5p,
mmu-miR-804, mmu-miR-146a-5p, mmu-miR-223-3p, mmu-miR-129-5p, mmu-miR-129-1-3p, mmu-miR-155-5p, mmu-miR-10a-5p, mmu-miR-425-5p, mmu-miR-3099-3p, mmu-miR-19b-3p, mmu-miR-7b-5p, mmu-miR-375-3p, mmu-miR-541-5p, mmu-miR-681, mmu-miR-335-3p, mmu-miR-139-5p, mmu-miR-201-5p, mmu-miR-3073a-5p, mmu-miR-1a-3p, mmu-miR-363-5p, mmu-miR-3964, mmu-miR-292a-5p, mmu-miR-290a-5p, mmu-miR-1199-5p, mmu-miR-3110-5p,
mmu-miR-181a-5p, mmu-miR-876-5p, mmu-miR-450b-5p, mmu-miR-301b-3p, mmu-miR-9-5p, mmu-miR-3085-3p, mmu-miR-706, mmu-miR-421-5p

microRNA set: regulation of protein-containing complex assembly (GO:0043254)
